Life stage: 526 min post first-cleavage Ce
Species: Caenorhabditis elegans
Database: WormBase development annotations
Description: The time period encompassing the 526th minute post first cleavage at 20 Centigrade with respect to Sulston's lineage tree.
Identifier: WBls:0000637
Parent terms: is a occurrent; is a C. elegans life stage occurring during 3-fold embryo; part of 3-fold embryo Ce

Genes expressed at this stage: WBPaper00040986 (56):
- alr-1 (Homeobox ARX homolog alr-1)
- ama-1 (DNA-directed RNA polymerase II subunit RPB1)
- attf-4 (AT hook-containing protein attf-4)
- C25D7.10 (TPT domain-containing protein)
- C50F7.5 (Basic proline-rich protein)
- cdc-5L (Cell division cycle 5-like protein)
- ceh-16 (Homeobox protein engrailed-like ceh-16)
- ceh-21 (Homeobox protein ceh-21)
- ceh-41 (Homeobox domain-containing protein)
- ceh-43 (Homeobox domain-containing protein;Homeobox protein ceh-43)
- ceh-6 (Homeobox protein ceh-6)
- cep-1 (Transcription factor cep-1)
- cnd-1 (Neurogenic differentiation factor 1)
- dhhc-10 (Palmitoyltransferase)
- die-1 (C2H2-type domain-containing protein)
- dsl-1 (Delta-like protein dsl-1)
- egl-27 (Egg-laying defective protein 27;GATA-type domain-containing protein)
- egl-5 (Homeobox protein egl-5)
- elt-1 (GATA-type domain-containing protein;Transcription factor elt-1)
- elt-6 (Transcription factor elt-6)
- eor-1 (C2H2-type domain-containing protein;Zinc finger protein)
- F21D5.9 (C2H2-type domain-containing protein)
- fkh-4 (Forkhead box protein fkh-4)
- gadr-1 (pseudo)
- ges-1 (Gut esterase 1)
- glp-1 (glp-1/Notch intracellular domain)
- lin-26 (Transcription factor lin-26)
- lin-39 (Homeobox protein lin-39)
- lsy-27 (Zinc finger protein lsy-27)
- mab-5 (Homeobox protein mab-5)
- madf-10 (MADF domain-containing protein)
- mnm-2 (Zinc finger protein mnm-2)
- moe-3 (CCCH-type zinc finger protein moe-3)
- myrf-2 (Myelin regulatory factor homolog 2, N-terminal)
- nfyb-1 (Nuclear transcription factor Y subunit nfyb-1)
- nhr-171 (Nuclear receptor domain-containing protein)
- nhr-23 (Nuclear hormone receptor family member nhr-23)
- nhr-25 (Nuclear hormone receptor family member nhr-25)
- nhr-49 (NR LBD domain-containing protein;Nuclear hormone receptor family member nhr-49)
- nhr-68 (NR LBD domain-containing protein;Nuclear hormone receptor family member nhr-68)
- nhr-69 (Nuclear hormone receptor family member nhr-69)
- pal-1 (Homeobox protein pal-1)
- pgp-3 (Multidrug resistance protein pgp-3)
- pha-4 (Defective pharyngeal development protein 4)
- R144.3 (C2H2-type domain-containing protein)
- rad-54.L2 (Helicase ARIP4;Helicase ATP-binding domain-containing protein)
- rbm-26 (C3H1-type domain-containing protein;RRM domain-containing protein)
- saeg-2 (Suppressor of activated egl-4 protein 2)
- sdz-28 (BTB domain-containing protein)
- sup-37 (C2H2-type domain-containing protein)
- swsn-7 (ARID domain-containing protein;SWI/SNF chromatin remodeling complex subunit swsn-7)
- tbx-8 (T-box transcription factor tbx-8)
- tps-2 (Alpha,alpha-trehalose-phosphate synthase;Trehalose-6-phosphate phosphatase C-terminal domain-containing protein)
- ttx-3 (LIM/homeobox protein ttx-3)
- unc-130 (Forkhead box protein unc-130)
- zip-8 (bZIP transcription factor 8)
